Chronic glomerulonephritis
Homo sapiens, Enrichr library DisGeNET

Set type: genes associated with a disease
Resource: https://www.disgenet.org

Genes (22):
- BRD2 (bromodomain containing 2)
- CCL2 (C-C motif chemokine ligand 2)
- CCN2 (cellular communication network factor 2)
- CFH (complement factor H)
- DIANPH
- EDA (ectodysplasin A)
- EGF (epidermal growth factor)
- FN1 (fibronectin 1)
- GADD45G (growth arrest and DNA damage inducible gamma)
- GSTM1 (glutathione S-transferase mu 1)
- HIF1A (hypoxia inducible factor 1 subunit alpha)
- HILPDA (hypoxia inducible lipid droplet associated)
- IFI27 (interferon alpha inducible protein 27)
- IL6 (interleukin 6)
- LTA (lymphotoxin alpha)
- MYH9 (myosin heavy chain 9)
- SERPINE1 (serpin family E member 1)
- TGFB1 (transforming growth factor beta 1)
- TGFB2 (transforming growth factor beta 2)
- TGFB3 (transforming growth factor beta 3)
- TNF (tumor necrosis factor)
- VEGFA (vascular endothelial growth factor A)
